Organism: Homo sapiens
Source: Harmonizome dataset GeneRIF Biological Term Annotations
Set type: biological term
Association: gene-biological term associations from literature-supported statements describing functions of genes
Measurement: association by literature curation

Genes (40):
AKT1, ANG, BCL2, CCND2, CD14, CD19, CD34, CD40LG, CDA, CDK4, CDKN1A, CEBPA, CHN1, CRH, CRHR2, CTSK, CTSL, CXCL12, CXCR4, FOXP3, HMGA2, IL13, LGALS1, MIR146A, MIR155,
MTOR, MYC, NFKB1, POU5F1, PROM1, RPS6KB1, SELL, SELP, SMAD2, SMAD3, SOX2, STAT5A, TRPS1, UCN, ZBTB16

Set: bloodderived
